Organism: Homo sapiens
Source: Enrichr library BioPlex 2017
Set type: proteins that physically interact with the named protein or belong to its complex
Resource: http://bioplex.hms.harvard.edu/

Genes (16):
PIP4K2A, PTPRK, TEKT2, RAB3IL1, CCDC91, CCDC6, BIRC5, RNF185, SYNC, LACTB, ISOC2, FAM167A, GOPC, TPM1, MAGEA1, NAP1L5

Gene list: CCDC102A
